PLSCR1 (phospholipid scramblase 1)
Homo sapiens, ChEA3 tissue library, fibroblast

Content: genes co-expressed with the factor in samples of this tissue

Co-expressed genes (300):
OAS1, MX2, MX1, OAS3, OAS2, HERC6, IFI35, IFIH1, IFI44, DTX3L, CMPK2, IFITM1, SAMHD1, IFIT1, IFI6, ISG15, RIGI, DDX60, PARP14, EPSTI1, HERC5, LAP3, IRF7, TAP1, USP18,
HELZ2, XAF1, SAMD9L, ISG20, TNFSF10, IFI27, IFIT3, SAMD9, PARP12, GBP4, SHFL, BST2, HLA-F, IFI16, RSAD2, GBP1, UBE2L6, PARP9, GMPR, IFI44L, OASL, APOL2, TRIM21, WARS1, SLC15A3,
BATF2, ETV7, DHX58, B2M, TAP2, THEMIS2, PSMB8, IFITM3, DDX60L, SECTM1, CTSS, STAT2, TRIM14, CXCL11, ZNFX1, PSMB9, RTP4, IRF9, IFIT2, LY6E, LGALS9, PLAAT4, SP100, CNP, PLEKHA4,
TDRD7, HLA-E, IL4I1, TLR3, TYMP, IDO1, STAT1, PLAAT2, APOL1, TRIM25, NAMPT, HES4, TMEM140, APOL6, CCL5, IFIT1B, AC092578.1, APOBEC3G, IFIT5, HLA-H, PSME1, NMI, CARINH, CIMAP1B, SP110,
CXCL16, LAP3P2, ZMYND15, APOBEC3F, IL6, RNF213, CCL3, TRIM38, PARP10, TAPBP, IL15RA, NCOA7, IFI30, CXCL10, NAMPTP1, COXFA4L3, MRPS21P1, APOL3, YWHAZP5, LGALS3BP, GBP3, TMSB4XP4, COTL1P2, GPR84, HLA-P,
ELF1, ADAR, IRF2, CFL1P2, TMEM35B, RBMS2P1, HLA-B, ACTG1P12, IFITM2, TRIM5, KRTAP21-2, HPSE, TRIM22, RPS17P11, CDC42P2, GCH1, RAP2B, ZC3HAV1, DNAJA1P3, AC018738.2, DNAJA1, GAPDHP1, PML, CDC42P3, RP11-361A23.2,
MYD88, CXCL1, UNC93B1, CXCL6, CCL2, PPP1CB, FTLP5, MOV10, SPCS2P4, RP11-347H15.1, ICAM1, IL33, NPM1P30, PSMB10, TRANK1, AC007899.3, IFIT6P, HLA-C, ZPR1, CTD-3116E22.6, SEC22B, ACTG1P4, PSME2, RPL35AP26, LGALS17A,
ASPHD2, RP11-396M11.1, PTPRE, GLULP3, PRKD2, DPYSL2, EEF1A1P29, MLKL, CFB, RNF114, CEBPB, ATF3, BTN3A1, CCL8, RP11-408E1.1, ACTBP2, SNX6, CLDN23, HNRNPA1P6, PPIAP30, GSDMD, CHMP5, NLRC5, GBP2, AC091654.7,
CTD-2213F21.1, WTAP, IRF1, RP11-481K9.4, ERP44, RPL23AP43, RP11-288E14.2, EEF1A1P22, MAP1LC3B2, SERPINB1, RAB9A, AC093107.7, RP11-16F15.2, RPS23P2, KLF4, YWHAZP2, TNFAIP6, NR4A2, ERO1A, HLA-T, MOB1A, EIF2AK2, PNRC1, PRELID3B, UBA7,
NOD2, SAT1, RP4-781L3.1, GAPDHP73, EEF1A1P8, RP11-977G19.10, SOCS1, HNRNPA1P52, CASP1, CTD-2158P22.1, RPL7P37, BICC1, ANKRD10, RPL7P1, PNPT1, CHP1, ALDOAP2, EEF1A1P19, AC139143.2, ASS1P5, EGR1, C6orf62, HMGA1P3, AP000436.4, DLL1,
RPS10P2, CSNK1A1, DCUN1D1, RNF149, ARID5B, DCUN1D4, RAB1C, RP11-106M7.4, RPL31P59, RBMS3, CNOT9, ANXA2P3, FOS, RPS6P22, AC092155.1, TMC5, RPL21P7, TRA2A, RPS4Y2, RP5-1132H15.2, RPS3AP6, ADAMTS4, C3, CTD-2509G16.1, SAR1A,
NACA2, SQOR, RP11-64K7.1, RP11-6B6.3, RP11-342F17.2, EIF2S3, RP11-151H2.3, GBP7, CASP7, RP11-332P22.2, XRN1, ACSL5, RP11-468E2.4, RPL18AP14, ACTG1P15, PID1, GAPDHP69, AC006445.7, RP11-140L24.4, UBA52P3, LUM, RP11-256G5.1, HLA-W, CXCL3, RP11-307N16.6
